Phenotype: small epididymis
Species: Mus musculus
Database: Mouse Genome Informatics, Mammalian Phenotype annotations of single-gene genotypes
Description: decrease in the average size of the elongated structure connected to the posterior surface of the testis that transports, stores, and matures spermatozoa between testis and vas deferens
Identifier: MP:0004930
Synonyms: decreased epididymis size
Parent terms: is a abnormal epididymis size
Child terms with annotated genes: decreased epididymis weight (34); epididymis hypoplasia (4)

Genes whose perturbation gives this phenotype (34):
- Pck2 (phosphoenolpyruvate carboxykinase 2 (mitochondrial)): Pck2<em1(IMPC)Tcp>/Pck2<em1(IMPC)Tcp>
- Dbndd2 (dysbindin domain containing 2): Dbndd2<tm1b(EUCOMM)Wtsi>/Dbndd2<tm1b(EUCOMM)Wtsi>
- Psma8 (proteasome subunit alpha 8): Psma8<em1(IMPC)Tcp>/Psma8<em1(IMPC)Tcp>
- Ube2j2 (ubiquitin-conjugating enzyme E2J 2): Ube2j2<em1(IMPC)Rbrc>/Ube2j2<em1(IMPC)Rbrc>
- Hmga1 (high mobility group AT-hook 1): Hmga1<tm1Cha>/Hmga1<+> PMID:12874803
- Krt1 (keratin 1): Krt1<em1(IMPC)Ccpcz>/Krt1<em1(IMPC)Ccpcz>
- Qrich2 (glutamine rich 2): Qrich2<em1Xdz>/Qrich2<em1Xdz> PMID:30683861
- Lhb (luteinizing hormone beta): Lhb<tm1Kmr>/Lhb<tm1Kmr> PMID:15569941
- Gal3st1 (galactose-3-O-sulfotransferase 1): Gal3st1<em1(IMPC)Rbrc>/Gal3st1<em1(IMPC)Rbrc>
- Cul4a (cullin 4A): Cul4a<tm1.2Pra>/Cul4a<tm1.2Pra> PMID:21291880
- 1700102P08Rik (RIKEN cDNA 1700102P08 gene): 1700102P08Rik<em1Feis>/1700102P08Rik<em1Feis> PMID:31930642
- Gnrhr (gonadotropin releasing hormone receptor): Gnrhr<hh>/Gnrhr<hh> PMID:15625238; Gnrhr<Gt(181A6)Cmhd>/Gnrhr<Gt(181A6)Cmhd> PMID:20068010
- Fbrsl1 (fibrosin-like 1): Fbrsl1<em1(IMPC)Tcp>/Fbrsl1<em1(IMPC)Tcp>
- Hoxa (homeobox A cluster): Hoxa<tm1.1Ssp>/Hoxa<tm1.1Ssp> PMID:23760953
- Adgrg2 (adhesion G protein-coupled receptor G2): Adgrg2<tm1Bend>/Y PMID:15367682
- Parl (presenilin associated, rhomboid-like): Parl<tm1.1Bdes>/Parl<tm1.1Bdes> PMID:16839884
- Cip2a (cell proliferation regulating inhibitor of protein phosphatase 2A): Cip2a<Gt(CD0252)Wtsi>/Cip2a<Gt(CD0252)Wtsi> PMID:22461891
- Lhcgr (luteinizing hormone/choriogonadotropin receptor): Lhcgr<tm1Zmlei>/Lhcgr<tm1Zmlei> PMID:11145749
- Rln1 (relaxin 1): Rln1<tm1Wint>/Rln1<tm1Wint> PMID:12861045
- Pax8 (paired box 8): Pax8<tm1Pgr>/Pax8<tm1Pgr> PMID:17210747
- Syce2 (synaptonemal complex central element protein 2): Syce2<em1(IMPC)Tcp>/Syce2<em1(IMPC)Tcp>
- Aff4 (AF4/FMR2 family, member 4): Aff4<tm1Nosa>/Aff4<tm1Nosa> PMID:16024815
- Ggnbp2 (gametogenetin binding protein 2): Ggnbp2<Gt(IST12476F10)Tigm>/Ggnbp2<Gt(IST12476F10)Tigm> PMID:28823874
- Itpr1 (inositol 1,4,5-trisphosphate receptor 1): Itpr1<tm1.1(NCOM)Mfgc>/Itpr1<+>
- Sox30 (SRY (sex determining region Y)-box 30): Sox30<em2Hncs>/Sox30<em2Hncs> PMID:29848638
- Mvk (mevalonate kinase): Mvk<em1(IMPC)Tcp>/Mvk<+>
- Fshr (follicle stimulating hormone receptor): Fshr<tm1Saco>/Fshr<tm1Saco> PMID:10775161
- Baz2a (bromodomain adjacent to zinc finger domain, 2A): Baz2a<em1(IMPC)Tcp>/Baz2a<em1(IMPC)Tcp>
- Nhlh2 (nescient helix loop helix 2): Nhlh2<tm1Irk>/Nhlh2<tm1Irk> PMID:9090387
- Fancl (Fanconi anemia, complementation group L): Fancl<gcd>/Fancl<gcd> PMID:1924340
- Fkbp4 (FK506 binding protein 4): Fkbp4<em1(IMPC)Mbp>/Fkbp4<em1(IMPC)Mbp>
- Map7 (microtubule-associated protein 7): Map7<Gt(ROSABetageo)1Sor>/Map7<Gt(ROSABetageo)1Sor> PMID:10837026
- Kiss1r (KISS1 receptor): Kiss1r<tm1Gstn>/Kiss1r<tm1Gstn> PMID:14652023; Kiss1r<tm1.1Lex>/Kiss1r<tm1.1Lex> PMID:22067321
- 1600029I14Rik (RIKEN cDNA 1600029I14 gene): 1600029I14Rik<tm1b(KOMP)Wtsi>/1600029I14Rik<tm1b(KOMP)Wtsi>

Further genes annotated to more specific terms (30):
- Actl7b (actin-like 7b)
- Adipor2 (adiponectin receptor 2)
- Ahr (aryl-hydrocarbon receptor)
- Ar (androgen receptor)
- Atat1 (alpha tubulin acetyltransferase 1)
- Bmyc (brain expressed myelocytomatosis oncogene)
- Ccdc157 (coiled-coil domain containing 157)
- Cst8 (cystatin 8 (cystatin-related epididymal spermatogenic))
- Eno4 (enolase 4)
- Fgf9 (fibroblast growth factor 9)
- Fyn (Fyn proto-oncogene, Src family tyrosine kinase)
- Ggt1 (gamma-glutamyltransferase 1)
- Ghr (growth hormone receptor)
- Gt(ROSA)26Sor (gene trap ROSA 26, Philippe Soriano)
- Hmga2 (high mobility group AT-hook 2)
- Hsd17b3 (hydroxysteroid (17-beta) dehydrogenase 3)
- Hsf2 (heat shock factor 2)
- Kctd13 (potassium channel tetramerisation domain containing 13)
- Kit (Kit proto-oncogene receptor tyrosine kinase)
- Lgr4 (leucine-rich repeat-containing G protein-coupled receptor 4)
- Mark2 (MAP/microtubule affinity regulating kinase 2)
- Mlx (MAX-like protein X)
- Nfe2l2 (nuclear factor, erythroid derived 2, like 2)
- Nr5a2 (nuclear receptor subfamily 5, group A, member 2)
- Psap (prosaposin)
- Rxfp1 (relaxin/insulin-like family peptide receptor 1)
- Sult1e1 (sulfotransferase family 1E, member 1)
- Tdrd12 (tudor domain containing 12)
- Upk1a (uroplakin 1A)
- Zmym3 (zinc finger, MYM-type 3)
